GO term: response to interleukin-13
Species: Rattus norvegicus
Database: Gene Ontology annotations
Description: Any process that results in a change in state or activity of a cell or an organism (in terms of movement, secretion, enzyme production, gene expression, etc.) as a result of an interleukin-13 stimulus.
Identifier: GO:0035962
Synonyms: response to IL-13
Parent terms: is a response to cytokine
Child terms with annotated genes: cellular response to interleukin-13 (10)
Aspect: biological process
Evidence codes: IEP expression pattern; ISO sequence orthology

Genes annotated directly (2):
- Ccl11 (C-C motif chemokine ligand 11): involved in, IEP PMID:15953562
- Fosl2 (FOS like 2, AP-1 transcription factor subunit): acts upstream of or within, ISO

Further genes annotated to more specific terms (10):
- Alox15 (arachidonate 15-lipoxygenase)
- Ccn2 (cellular communication network factor 2)
- Cd300lf (Cd300 molecule-like family member F)
- Il13 (interleukin 13)
- Il13ra1 (interleukin 13 receptor subunit alpha 1)
- Il13ra2 (interleukin 13 receptor subunit alpha 2)
- Il4r (interleukin 4 receptor)
- Jak1 (Janus kinase 1)
- Shpk (sedoheptulokinase)
- Stat6 (signal transducer and activator of transcription 6)
